# SIX1 (SIX homeobox 1)

Organism: Homo sapiens
Source: ChEA3 tissue library, breast
Content: genes co-expressed with the factor in samples of this tissue

Co-expressed genes (300):
HTR1B RSPO2 C20orf141 SIM1 CD70 INA PURG RPL39P40 FOXE1 C8orf88 SOWAHD HACD1 CDKN2C MYBL1 NECTIN3 RP11-513O17.1 SUSD5 GTF2E2 LOXL2 SIX2 RNF182 FOXG1 UAP1 ZIC2 RP11-248C1.4
CDCA2 MYH15 CDC25B CIBAR1 C4orf46 GGACT HRH1 NXPH2 ASXL1 PBK PAQR9 RP11-404P21.9 HEXB CFL2 RRAGC STAC RP11-611L7.2 RIBC2 DSN1 ANXA5 TSPAN5 GNPDA1 EXOSC3 RP11-79D8.2 PDE7B
PIMREG PTPRG PSIP1 BAG2 PRKCA RP11-372E1.7 ATG7 AP001331.1 DNAJA1 CCDC25 C1GALT1C1 ALPK2 C6orf58 MEIOB CTSB MFAP2 STMN1 ERI1 GRIN2A GPC6 MTMR9 NFYAP1 POLR1E KATNAL1 TBX18
PRDM13 SHCBP1 POLR3D ALCAM SMU1 ST8SIA2 SLITRK2 MAP7D3 ABL2 RP11-415I12.2 STAM CUL4B CNOT7 POLR1F DEPDC1 SLC39A14 CTSL RP4-673D20.5 APLN MICU3 SMARCA1 OTX1 ELAVL2 RNF2P1 CTC-512J14.1
FADS2 RBBP4 CTD-2503O16.1 PRELID2 EEF1DP5 HABP4 POC1A TOMM5 TMSB10P2 CKAP2 DNAJC8 ADAM9 CKS2 S100PBP UQCC1 RP5-967N21.2 ZNF883 GPX8 UTP14A PHF6 ANPEP RMI1 RGS3 FGF5 RPL39P38
SPART HOXB6 KRT2 GAS2L3 BDKRB1 ARHGEF10 RAB39A KIF15 EIF2S2 TPX2 DYNC1H1 CBL ZNF569 CCDC92B RGMB ELP3 FAM81A RPL21P41 FZD2 SIX4 CAMK2D ERCC6L CTNNAL1 ESCO2 DPYSL2
ISCA2 RAMP1 AGPAT5 GTSE1 HPCA CENPI PPP2CB CKAP2L DRC10 IPO5 ZSWIM9 SNRPB2 ZWILCH PLAA PBRM1 RPL7P34 KIF24 ADRA1B FADS1 C18orf54 VBP1 HSF2 NDC80 CNTNAP1 AC108463.2
ARMC1 MSRA PRKDC PLCL2 PHF7 ARSB SAR1A BDNF LYARP1 C1orf52 TTK CEP55 ATP6V1C1 XPO7 HSP90AA1 KIF4A POM121L2 PKMP4 ZNF788P GGH CTD-2522B17.8 LOX ZNF354C SLITRK5 OR5T1
CHMP7 RP11-318G8.1 MYBPC2 EMP3 VIM PIN4 ISL2 RPA2 RPF2 RP13-88F20.1 NMNAT1P4 SF3A3 TOPORS ZBTB5 DYNC1LI1 RP11-715I4.1 USP13 RBL1 CCNB1 PRUNE2 METAP2 DNAJB4 PRIM2 H2AC11 CIR1P3
NT5E CDCA8 EXOC5P1 GFPT2 RP11-578O24.2 STEEP1 ZIC5 RP11-384B12.3 GAPDHS AC008522.1 CLSPN RPS3AP3 TAF2 KIF2C ZEB1 CTD-2194F4.2 ZNHIT6 AC007389.2 OR5BB1P TMPPE PTGFR MAK16 RP11-552J9.1 AC093106.4 GS1-542M4.3
KRT18P54 RP13-347D8.7 PCGF6 CTB-179I1.3 ART2BP SKA3 RP11-464I4.1 CCDC15 CDRT15P14 RPL7P31 RP11-6K23.1 COX6CP11 RP11-38O23.7 RP11-471G13.2 RP1-232L24.5 LAPTM4BP1 SFTPA3P RP11-564H18.1 IGKV3OR2-5 PPIAL4E OR6C74 MTND4P3 AC079112.1 RP11-165D20.1 IGKV2-19
COX6CP3 KRTAP5-3 KRT8P50 PIGQP1 OR9I1 IGHV3-76 SIGLEC26P ZNF502 MTND4P10 CTD-2028E8.1 VN1R67P UBE2NP1 PA2G4P1 TTC1 RP11-769N21.2 IGKV2-38 VN1R70P BNC2 RPS26P56 RP11-552J9.11 MAGEB6B AF213884.1 PPP3R2 RP1-20N18.4 AC068287.1
